proximal germ cell proliferation variant
Caenorhabditis elegans, WormBase phenotype annotations

Any variation in the spatial pattern of proliferation and differentiation in the germ line compared to control. In C. elegans, this refers to an ectopic mass of proliferating germ cells that occupies the proximal adult germ line, a region normally occupied by gametes.

Identifier: WBPhenotype:0001033
Parent terms: is a germ cell mitosis variant

Genes whose perturbation gives this phenotype (17):
- daf-8 (Smad protein daf-8): (allele) WBPaper00035610
- pro-3 (Protein SDA1 homolog): (allele) WBPaper00028280
- cki-1 (Cyclin-dependent kinase inhibitor 1): (RNAi) WBPaper00006209
- rpoa-2 (DNA-directed RNA polymerase I subunit RPA2 homolog): (allele) WBPaper00044530
- mett-10 (U6 small nuclear RNA (adenine-(43)-N(6))-methyltransferase): (allele) WBPaper00034719
- mpk-1 (Mitogen-activated protein kinase mpk-1): (RNAi) WBPaper00035301
- gon-11: (allele) WB:WBVar00142876
- daf-1 (Cell surface receptor daf-1): (allele) WBPaper00035610
- pro-1 (Pre-rRNA-processing protein pro-1): (allele) WB:WBVar00090923; (RNAi) WBPaper00006484
- gck-1 (Germinal center kinase 1;non-specific serine/threonine protein kinase): (RNAi) WBPaper00035301
- ego-3: (allele) WB:WBVar00094614
- puf-8 (PUM-HD domain-containing protein): (RNAi) WBPaper00024975
- pro-2 (Nucleolar complex protein 2 homolog): (allele) WBPaper00028280
- hop-1 (Presenilin hop-1): (RNAi) WBPaper00005695
- ksr-2 (Kinase suppressor of Ras B): (RNAi) WBPaper00035301
- lin-45 (Raf homolog serine/threonine-protein kinase): (RNAi) WBPaper00035301
- mek-2 (Dual specificity mitogen-activated protein kinase kinase mek-2): (RNAi) WBPaper00035301
